# calmodulin binding

Organism: Nakaseomyces glabratus CBS 138
Source: Gene Ontology annotations
Aspect: molecular function
Evidence codes: IEA electronic annotation

Binding to calmodulin, a calcium-binding protein with many roles, both in the calcium-bound and calcium-free states.

Genes annotated directly (3):
- CAGL0F04741g: enables, IEA
- TEF1 (elongation factor 1-alpha): enables, IEA
- CAGL0K07832g: enables, IEA

Identifier: GO:0005516
Parent terms: is a protein binding
